Organism: Homo sapiens
Source: Harmonizome dataset Pathway Commons Protein-Protein Interactions
Set type: interacting protein
Association: protein-protein associations from low-throughput or high-throughput protein-protein interaction data
Measurement: association by data aggregation

Genes (61):
A1BG A2M AHSG ALB AMBP APOA1 APOA2 APOA4 APOC1 APOC2 APOC3 APOE APOM ASPM C1R C1S C3 C4A C4BPA C4BPB C5 C6 C8A C8B CD59
CD5L CFB CFH CLU COL6A6 CP EPYC F2 FGA FGB FGG FN1 GC HRG IGHG2 ITIH1 ITIH2 ITIH4 KIAA0753 KIRREL1 KNG1 LBP LUM OPTN PLG
PON1 PROS1 SAA2 SAA4 SERPINA1 SERPIND1 SHBG SPTLC2 TRIM33 TTR VTN

Gene list: C9
complement component 9. This gene encodes the final component of the complement system. It participates in the formation of the Membrane Attack Complex (MAC). The MAC assembles on bacterial membranes to form a pore, permitting disruption of bacterial membrane organization. Mutations in this gene cause component C9 deficiency. [provided by RefSeq, Feb 2009] (NCBI Entrez Gene Database, 735)
Link: http://www.ncbi.nlm.nih.gov/gene/735
